Organism: Homo sapiens
Source: Harmonizome dataset GeneRIF Biological Term Annotations
Set type: biological term
Association: gene-biological term associations from literature-supported statements describing functions of genes
Measurement: association by literature curation

Genes (25):
- CDC25C (cell division cycle 25C)
- DYNC1H1 (dynein cytoplasmic 1 heavy chain 1)
- BTRC (beta-transducin repeat containing E3 ubiquitin protein ligase)
- PLK1 (polo like kinase 1)
- TSPY1 (testis specific protein Y-linked 1)
- RAD21 (RAD21 cohesin complex component)
- TP53 (tumor protein p53)
- NSFL1C (NSFL1 cofactor)
- CTBP1 (C-terminal binding protein 1)
- CKB (creatine kinase B)
- UBE2Q2 (ubiquitin conjugating enzyme E2 Q2)
- STAG2 (STAG2 cohesin complex component)
- SPAG5 (sperm associated antigen 5)
- PDE3A (phosphodiesterase 3A)
- SGO1 (shugoshin 1)
- MAU2 (MAU2 sister chromatid cohesion factor)
- HDAC8 (histone deacetylase 8)
- CDCA5 (cell division cycle associated 5)
- AURKA (aurora kinase A)
- UBXN2B (UBX domain protein 2B)
- DCLRE1B (DNA cross-link repair 1B)
- FBXO5 (F-box protein 5)
- ECT2 (epithelial cell transforming 2)
- DDX4 (DEAD-box helicase 4)
- CENPA (centromere protein A)

Gene set: prophase
The cell cycle phase which is the first stage of M phase of meiosis and mitosis and during which chromosomes condense and the two daughter centrioles and their asters migrate toward the poles of the cell. (Gene Ontology, GO_0051324)
